Organism: Pseudomonas aeruginosa PAO1
Source: Gene Ontology annotations
Aspect: molecular function
Evidence codes: IBA biological aspect of ancestor; IEA electronic annotation

Genes annotated directly (1):
- PA2666: enables, IEA; IBA

GO term: 6-carboxytetrahydropterin synthase activity
Catalysis of the reaction: 7,8-dihydroneopterin 3'-triphosphate + H2O = 6-carboxy-5,6,7,8-tetrahydropterin + triphosphate + acetaldehyde + 2 H+.
Identifier: GO:0070497
Synonyms: 6-carboxy-5,6,7,8-tetrahydropterin synthase activity
Parent terms: is a aldehyde-lyase activity
